Organism: Homo sapiens
Source: MSigDB 2026.2.Hs, GO biological process

Members (253):
FGFR2, FGF2, CPT1A, AVP, RAD51, MDM2, DEFB104B, GLRA2, XRN1, SH3RF1, PARP1, GLB1, CES1, GRIN1, SLC6A3, SFRP1, SCNN1A, GPR155, HNF1A, STK39, CDK1, GNRH1, PRKD1, DRD4, PNOC,
RPL27, PTGER2, RAP1A, FAAH, CCL7, AKAP8, CYP8B1, SPIDR, BGLAP, G6PD, PTGER4, CARTPT, HNRNPD, VCAM1, SCNN1D, LARP1, GOLPH3, MSTN, CASP8, GNB1, IL2, SPHK2, GRM5, SREBF1, ELK1,
INHBA, CCL19, SCNN1G, GNAS, SLIT3, IGFBP7, CA3, INHBB, MT-CO2, OXCT1, CFTR, HCRT, AKT1, NR0B2, KCNC2, GAL, TBXA2R, ADRA2A, ADCY5, JUP, NPPC, PRKN, SCN11A, CCND1, SOD2,
CCL21, AHR, TACR1, DEFB104A, ADCY3, DAG1, SDF4, PTGDR2, ALAD, HCN2, SCNN1B, FOS, CLDN1, CREB1, GRIN3A, FOXP3, S100B, CARD9, CRHBP, OSBPL7, PTGDR, TBXAS1, ABCA1, GNAQ, LHX8,
ABAT, BRCA1, CLDN18, PIM3, MIR185, TAT, LRP6, CSN1S1, GRIA1, ADH7, TGFBR2, ADCY8, AKR1C3, CASP9, OPRM1, MAP4K1, TNFRSF11A, RBP4, CALM3, MYD88, GATA3, CYP7A1, PPP1R9B, RPL15, CBL,
SIGMAR1, OPRD1, ACTG2, ADCY2, ADCY1, POLB, PPARA, CASP3, MIR182, SLC23A2, CHRNB2, HMGCS2, MT-ND4, ATP5F1A, CTNNA1, SLC10A1, SLIT2, PTGER1, CAT, EEF2, AKR1C2, ALAS1, DAGLA, ABCA2, SLC5A5,
MIR342, CCR7, BAK1, PRKCA, CAD, ADCY6, LEP, DRD2, LANCL2, WNK4, SPI1, BTG2, SLC2A4, CCR5, LRP8, GFAP, PMVK, CDH1, ADCYAP1R1, BLM, CLDN5, RARA, F7, AANAT, PTH,
MIR96, CSF3, HPGD, IL13, MTCO2P12, UCP1, GPLD1, GRIN2A, STAT3, ANXA7, PTGFR, FOSB, NPY5R, TGFBR3, GRIN2B, AIFM1, CCL3, BIRC2, ADAM15, NEFL, FGF19, GSTP1, GNAI1, DMAP1, CPS1,
DNMT3A, TNF, CLDN3, TSPO, FOXO3, GNG2, SMAD2, GABBR1, SMO, H6PD, PSMD14, PRKAA1, TH, CD4, DBH, S100A8, PENK, RPL10A, PTPRC, SOD1, NAPEPLD, GLRA1, JUND, SLC12A3, RGS4,
ANKRD13C, TNFSF4, TDO2, CYBB, CDO1, GHR, KLF9, CTNNB1, GOT2, AVPR1A, MLC1, PTCH1, TGFBR1, NFE2L1, UCN3, RGS2, FBP1, ADCY7, OPRK1, OXT, DYNAP, FECH, SMAD3, NEDD8, CNR2,
TGFB1, CYBA, APP

Gene list: GOBP_RESPONSE_TO_ALCOHOL
response to alcohol
Exact source: GO:0097305
